Set: Chronic neutrophilic leukemia
Species: Homo sapiens
Database: Enrichr library Rare Diseases GeneRIF Gene Lists
Set type: genes associated with a disease
Resource: https://www.ncbi.nlm.nih.gov/gene/about-generif

Genes (15):
- SRSF2 (serine and arginine rich splicing factor 2)
- SETBP1 (SET binding protein 1)
- ASXL1 (ASXL transcriptional regulator 1)
- CEBPA (CCAAT enhancer binding protein alpha)
- JUN (Jun proto-oncogene, AP-1 transcription factor subunit)
- CAPNS1 (calpain small subunit 1)
- CALR (calreticulin)
- NUP98 (nucleoporin 98 and 96 precursor)
- CSF3R (colony stimulating factor 3 receptor)
- HOXA9 (homeobox A9)
- JAK2 (Janus kinase 2)
- ABL1 (ABL proto-oncogene 1, non-receptor tyrosine kinase)
- BIRC3 (baculoviral IAP repeat containing 3)
- NOS2 (nitric oxide synthase 2)
- XIAP (X-linked inhibitor of apoptosis)
